Set: apoptotic
Species: Homo sapiens
Database: Harmonizome dataset Phosphosite Textmining Biological Term Annotations
Set type: biological term
Association: protein-biological term associations by occurrence of biological term in abstracts of publications describing phosphosite on protein
Measurement: association by text-mining

Genes (323):
AATF, ABL1, ACACA, ACIN1, AGAP2, AKT1, AKT1S1, AKT2, ALK, APAF1, APBB2, APP, AR, ATF1, ATF2, ATM, ATR, AURKA, AVEN, BACH2, BAD, BAG6, BAK1, BAX, BBC3,
BCL2, BCL2L1, BCL2L11, BCL2L12, BECN1, BID, BIK, BIRC5, BMF, BNIP3, BRCA1, CACYBP, CAMK2A, CAMK2B, CAMK2G, CASP2, CASP3, CASP6, CASP8, CASP9, CAV1, CBL, CCDC50, CCDC6, CCND1,
CCNE1, CD247, CDC25A, CDC25C, CDC37, CDK1, CDK11B, CDK2, CDK5, CDKN1A, CDKN1B, CEACAM1, CENPA, CFL1, CHEK1, CHEK2, CHUK, CILK1, CREB1, CRK, CRYAB, CTNNB1, CTTN, CYCS, DAB2IP,
DAP3, DAPK1, DAPK2, DAXX, DBI, DDIT3, DNM1L, DUSP1, DYNLL1, DYRK1A, DYRK2, E2F1, E2F3, EEF2K, EGFR, EIF2AK2, EIF2S1, EIF3F, EIF4E, EIF4EBP1, ELAVL1, ELK1, ELK4, EPOR, ERBB2,
ESR1, EYA3, EZR, FADD, FAS, FHIT, FLT3, FOXO1, FOXO3, FOXO4, FZR1, GABRB2, GAP43, GATA1, GATA4, GJA1, GOLGA3, GSK3A, GSK3B, GYS1, H2AX, H2BC15, H2BC27P, H2BC3, H3C1,
HIP1, HMGA1, HNRNPL, HRAS, HSF1, HSP90AB1, HSPB1, HSPB6, HTRA2, HTT, ID2, IFNAR1, IGF1R, IGFBP3, IKBKB, IKBKG, IL2RB, IL33R, IL4R, IL7R, IP6K2, IRF3, IRS1, ITGB3, ITPR1,
JAK1, JAK2, JUN, JUNB, KAT5, KCNB1, KDR, KIT, KRT18, KRT8, LASP1, LAT, LCK, LGALS3, LMTK1, MAOA, MAP2K1, MAP2K3, MAP2K4, MAP3K11, MAP3K5, MAP3K7, MAPK1, MAPK10, MAPK14,
MAPK3, MAPK7, MAPK8, MAPK9, MAPKAPK2, MAPKAPK3, MAPT, MCL1, MDM2, MDM4, MEF2A, MERTK, MET, MFN2, MITF, MKNK1, MTOR, MUC1, MYC, MYL12B, NBN, NFE2L1, NFKB1, NFKB2, NFKBIA,
NIBAN1, NME3, NOL3, NOS3, NR3C1, NR4A1, PA2G4, PAK1, PAK2, PAWR, PDCD5, PDGFRB, PDPK1, PEA15, PI4KB, PIDD1, PIK3R1, PITPNB, PLCG1, PLSCR1, PLSCR3, PMAIP1, PML, POLR2A, PPP2CA,
PPP3CA, PRKAA1, PRKAA2, PRKACA, PRKCA, PRKCD, PRKCI, PRKCZ, PRKD1, PRKDC, PRL, PSEN2, PSMA3, PTK2, PTK2B, PTRH2, PXN, RAC1, RACK1, RAD9A, RAF1, RAPGEF1, RASSF1, RB1, REL,
RELA, RET, RIPK1, RMDN3, RPS3, RPS6, RPS6KA1, RPS6KB1, SERPINF1, SFN, SGK1, SH3GLB1, SHC1, SIAH1, SIRT1, SIVA1, SLC9A1, SMAD1, SMAD5, SMAD9, SMC1A, SMPD1, SNCA, SNRNP70, SPI1,
SRC, SSB, SSTR2, STAT1, STAT2, STAT3, STAT5A, STK11, STK17B, STK3, STK38, STK4, STYK1, SUDS3, TAL1, TAOK2, TEK, TERT, TFRC, THEM4, TIE1, TLR3, TP53, TP63, TP73,
TRIP6, TRPM7, TSC2, TWIST1, URI1, USF1, USP28, VASP, VCP, VDAC1, VIM, VRK1, WWOX, XIAP, XRCC6, YAP1, YWHAB, YWHAZ, YY1, ZC3HC1, ZNF420, ZNHIT1, ZYX
